Organism: Homo sapiens
Source: Harmonizome dataset Pathway Commons Protein-Protein Interactions
Set type: interacting protein
Association: protein-protein associations from low-throughput or high-throughput protein-protein interaction data
Measurement: association by data aggregation

Genes (1678):
GAR1, DDX39B, H1-1, HSP90AA1, EIF3L, HEATR1, CAPN1, RPS3A, MYO1B, ARPC5L, FLOT2, MBP, AP3S1, ILK, SSR4, ITPR3, SRSF7, RSL1D1, NUP210, KCNAB1, CCND1, SAR1A, HSPE1, RPS2, DRG1,
DDX47, MACROH2A1, SPECC1L, RPL27A, BYSL, PPA1, MAPK1, RPS5, RPL7, SLC25A1, PRR4, SACK1B, GEMIN5, GTPBP2, RPL13, QARS, CLIC2, ATP4A, QPCTL, ABCE1, PLEC, RBM4, RBM3, QPCT, SERPINB4,
DDX5, PRPF3, ACTA2, USP9X, CAPZA1, RPL13A, NAP1L1, HEMGN, THOC2, SQSTM1, ACOT8, SMARCB1, DAB2, LETM2, PABPC4, CUL2, CDK7, DUT, CCT6A, RPL7A, LPCAT1, ATP5ME, F7, CHUK, IPO7,
TTN, SLC25A5, SYNCRIP, PGAM2, SMN2, H2AC14, XRCC6, TTLL12, C18orf32, SIRT1, CWC22, MCRS1, CBLB, IPO4, RPS17, SNRPA1, ZNF224, ATP2B4, RBBP7, TUBA8, BMP2K, SNU13, KIF3A, POTEKP, RANBP6,
ABCD1, EEF1G, KIF2C, RCN2, YBX3, RNH1, ECH1, PLOD1, PSMA6, WDR11, DAPK3, MYOD1, DSP, KIF5A, PSMB3, CHMP4B, FBL, ATP2A3, INTS12, TF, UQCRC2, SNRPG, CDK13, TPM4, QKI,
TNPO2, MACROD1, RPL27, IGF2R, LPCAT2, SNX22, SSBP1, TUBB2A, HNF4A, DVL2, ATP2A1, KBTBD6, TAGLN2, KIF5C, HNRNPL, GNAI2, PELP1, H2AC13, CARD9, LYAR, TUBA1A, PIP, ZUP1, SCYL1, MEF2D,
MAP3K1, ARF5, TUBB8, BZW2, EPS15, TRAPPC3, GFAP, DLST, TOP1, IMMT, GEMIN2, ATP5F1B, YWHAZ, NBR1, KTN1, ING5, RPS12, COPE, RCBTB1, PDAP1, GALK1, HAT1, PUF60, PAICS, ATP1A3,
EXOSC9, PPIL1, NDUFA9, HIP1, RUVBL1, HMGA1, FBXO25, ATG4B, WASHC5, H2AC7, HNRNPU, HDLBP, HNRNPH3, SAP18, TNRC6A, HSD17B10, SOS1, POLR1F, SFN, NDUFS1, IKBKG, IGF2BP1, MYO1C, PTBP1, HSPB1,
VTA1, ACTA1, SIN3A, STMN1, PPP2R1A, RNPS1, LMNA, RPL17, MARS1, MAGEB2, DIMT1, SMARCA5, CTNNBL1, AGO3, OTUD4, NONO, RAB1A, HADHA, PSMD2, LRRFIP2, H2BC9, EPDR1, POLR1G, HOXA9, AHCYL1,
CAND1, GAPDH, TENM3, EMD, ILKAP, EIF4G2, PYCR2, RPL14, TNRC6B, RPL3, RPL35, PSMC4, SMU1, GABARAP, MYL12A, GSTP1, SLC25A22, RAE1, PRPF31, EIF4A3, SF3A3, SRM, SDCBP, E2F1, MAP1B,
UBE2L3, CMSS1, U2AF1, CAMK2D, U2AF2, ACTN1, G6PD, CBL, FERMT3, SLC4A5, PRKCD, UBA1, PRPF38A, KRT16, HNRNPA0, IPO5, RBM39, SEPTIN11, VAV3, EIF5A, MYL12B, NUP88, LDHAL6B, WDR36, SRSF5,
FUBP3, TIMM50, DDX3X, RAB7A, APOE, SCIN, POLR1C, HDGF, PNN, GABARAPL2, MRPS23, ATP2A2, MRPS28, MCM2, SNX3, RPS28, DDB1, SEPTIN2, ING2, EXOC5, SPTBN1, ARR3, CPNE8, CCT5, RAVER1,
NELFB, RPL36, EZH2, DCTN2, BUB3, GYG1, FAF2, SNAP29, PFDN2, EEF1E1, PSMC5, KHSRP, TARDBP, INTS6, HSPA1L, NUP205, RPL19, PRP4K, CD2AP, ECPAS, S100A9, ACIN1, NIPSNAP2, SNRNP70, COPA,
CACYBP, KRT6A, KRT14, INTS2, NUDT21, ACOX1, GTF2F2, RAB11FIP5, RBBP4, MOV10, KRT82, DCAF8, COPB1, RICTOR, HSP90AB2P, LARP1, CORO7, ARF1, MRPL19, DDX1, PCBD1, ATAD3C, CENPF, TMPO, PLA1A,
ARHGEF6, RCC1, SERPINB8, ADK, PES1, TPM3, SAG, AJUBA, RPS19, ANK2, STOX2, EDC4, FBXL13, PWP1, SF3B3, SDC3, WEE1, PPIH, APOBEC3B, ATL3, ACLY, TECR, DDX17, SLC3A2, WWOX,
EPRS1, ALDOA, SNRPF, CTSA, PRDM1, SCYL2, NIF3L1, SCOC, COASY, MYSM1, H1-10, GFPT2, TCERG1, COLGALT1, ACTBL2, ARID1B, CAPZA2, RDX, KLC1, MYH1, H3-5, DBN1, KRT18, TCOF1, APOBEC3C,
SET, RPL12, IGF2BP2, DDX39A, SAFB2, STOM, ZRANB2, CHD4, KCTD12, RBBP6, H2BC21, SERPINB3, NSUN2, EIF2S3, ARL2, RANBP1, AGO4, HNRNPH2, PLS1, PSMA2, RPLP1, CPSF6, RAB33B, H3C15, PAK5,
CRY1, CTTN, SUPT6H, DHRS2, DOCK8, ALDH1B1, DYNC1LI2, HSPA12A, TRIM21, LRRC8C, HNRNPD, GRWD1, PRDX4, TMEM33, ESYT2, FNIP1, LGALS3BP, SUMO2, CCT3, PA2G4, VCL, PHKA2, CNOT1, ACTN2, PCBP1,
RPL4, ERLIN2, PAWR, PSMC3, ARGLU1, CYFIP1, KRT3, MSN, AP3D1, XRCC5, PSMD1, SERPINB13, LCP1, PSME3, HNRNPA1, HSPA6, NOLC1, H2AC21, AP2M1, HBG1, EPB41L2, ERGIC3, GNAS, ACOT13, RAB10,
ARPC5, H2BC11, TRIP13, KRT4, SCAP, TEX10, JUP, TUBA1C, STBD1, AGK, GSTM1, GRHL3, KIDINS220, DST, PSMB6, TARS1, USP9Y, SSR1, RPL5, SRP14, ARHGEF12, KRT6B, SEC63, ARHGEF7, BRIX1,
NARS1, BCKDHA, RPL23A, HK2, POLR2B, POLR1A, MCM4, DNAJB11, CAD, EWSR1, SUCLA2, PIN1, SLC25A13, CSNK1E, PTCD3, COPG2, ATP2B1, SNRPD1, DNM2, PSMB1, DHX36, CORO1B, CYRIB, TAB1, RPS18,
CHI3L1, AHCYL2, AGO1, LSM11, SPAG8, ADAM22, SRSF6, LENG8, RPS26, SRSF1, CDC37, ITSN2, SUN2, SACK1H, FAM110B, ARPC2, AP3B2, ILF2, HDAC2, MPP1, PGK1, VDAC1, SCRIB, MRTO4, YWHAQ,
ARHGEF11, PDHA1, ATAD3A, PTGES3, ALDOC, IKBKB, GTF2B, MOGS, CHCHD3, GABARAPL1, H2AC20, KRT5, SKI, AKR7A2, PDIA6, ANXA2, CNOT3, SFPQ, ATP6V1A, CBR3, S100A6, EPB41L3, LSM3, RBM23, KRT75,
PIK3C3, PIAS4, POLR1E, RPS27L, KRT9, WBP2, DNM1, ACTN3, UBE2Q2, ARPC4, FDFT1, RPLP2, POLR2H, ZSWIM8, FASN, THRAP3, MED17, PGAM5, H2BC7, ACSM3, ARPC3, ZWILCH, INTS1, MSI2, STXBP3,
CHAF1B, GTF2F1, FARP2, SSTR1, GRK2, AARS1, PSMD12, ERH, EIF4A2, EIF5A2, OPLAH, HMGB1, RAC1, RGS3, EEF1A1, SDHA, RPL30, PRR5, POLR2E, GNAI3, VCAM1, ZNF436, LARS1, TFRC, GNA13,
TRIM28, AKR1C1, ATP6V1B2, MED27, GOLGA7, IGKV1-5, GPATCH8, COXFA4, CSNK2A2, RPS6KA2, EPS15L1, HNRNPK, STK38, SPTAN1, PLA2G12A, PARP1, CCM2L, ATP5F1C, H3-4, AK2, CLGN, CADM1, PSMG1, MDH2, TCP1,
JAK3, STXBP5, ZDHHC17, EIF2AK4, RAI14, DIO3, KRT77, NELFCD, TUBB6, IDI1, PTK2B, ANXA7, DECR1, ZYX, ARRB2, DSG1, BAG6, NELFE, MYO1E, YWHAH, HNRNPM, S100A8, CYCS, CBX5, CRKL,
BLVRB, YAE1, PTS, TP53, CAP1, HIP1R, NOP10, DDOST, YES1, KRT17, RPL6, UBE2NL, CSNK2B, GNB1, EIF2B4, CTNNA1, MYH10, DGKG, HARS1, PSMA7, CYRIA, CUL3, SEC16A, CDK3, ACTG2,
LANCL1, ENO1, UBL5, PRPF38B, HSPA1B, TERF2, EPN1, SLIRP, CDC5L, KRT31, RPA2, LRP11, PFKP, DNAH3, LUC7L, UTP18, UBE2M, RPL15, PPP1CC, VIM, NME1, MLLT3, LRRC59, H1-4, RCC2,
MSH2, EIF3A, MRPS22, PSMG2, KHDRBS2, KRT1, PPM1B, ACTB, PPP1R9B, AFDN, ACADM, RPN2, PPP3CA, ARHGAP17, FEN1, GNAT3, MYL4, NUP214, APRT, LRPPRC, UBA7, GDI2, STOML2, CAPN2, SNAI1,
NSF, LDHB, GMPS, SMARCE1, IGHM, COPB2, HTRA1, RAB35, DET1, ACO2, FARSB, RNF149, PPP6R3, YTHDC2, PDLIM7, C1orf35, PRRC2C, WDR26, MTHFD1, H2AC6, RPS23, TRAP1, GEMIN7, CD59, H1-2,
POGZ, IGF2BP3, EIF6, CNOT10, IDH2, ITGA4, BCLAF1, FXR1, NAA10, IKBIP, DNAJC7, PDCD1, MYO1F, HSPA4, PAXIP1, TFDP1, TAF15, H2AC1, VAPA, CLK3, ACTC1, SCN5A, CSNK2A1, SRRM2, ATP2B3,
RPN1, PDHB, PYCR1, GSK3B, ATXN2L, STAT1, RBM34, MDN1, INTS10, EIF3B, GTPBP4, KIF5B, ELOB, USP15, HBA2, PSMA4, TPM1, FUS, APLP1, PPP2CB, SEC31A, XPO4, CNOT11, HNRNPA3, BABAM2,
RPL28, POLR2J, FN1, PER1, PIP4K2A, DGAT2L7P, RPL29, SAV1, SRP9, ABLIM1, MBD2, STXBP2, UBE3C, KYAT3, MYCBP, GYS1, SPECC1, NDUFA5, FBXO6, GSTO1, MYC, NUDT1, EIF4G1, HNRNPR, OGDH,
PRPF4, HNRNPF, SCAMP3, UBAP2L, TUBA1B, SURF4, ELAVL1, POF1B, FOXK1, SYK, DDX20, MRPS6, RARS1, DGKH, NOP56, UBR4, SUB1, ARHGAP21, NDUFS3, POLR2C, RBM14, GTF2I, SHMT2, RAB39A, RRM1,
RAC2, TLN1, CARS1, DGKZ, RPS15A, SNRPC, SND1, PRDX1, ARHGAP32, PTPN23, ABCF1, RPL37A, H2AX, HSPD1, EPB41, EIF3F, TNPO1, DBT, PSMB5, DDX6, AIMP2, GARS1, CALML5, CAPNS1, ALDH18A1,
WDR77, ZNF2, CSE1L, RPTN, CIRBP, ATG7, TUBB3, XPOT, ERCC3, PFN2, ARCN1, KRR1, TGM1, OLA1, SMAP2, PPID, PPP1R12A, HSP90AA2P, GID8, SNRPD3, ATAD1, DNMT1, HSPH1, TPM2, RACK1,
TMOD3, DMD, CNN2, DNAJA2, MYO6, RPS20, PCNA, ACTN4, GLUD1, HSP90AA4P, ACACA, CCAR1, SLC25A24, RAN, SQOR, GNA12, FLCN, PAFAH1B3, RPL10, CYP2C8, PHB1, CPT1A, MATR3, SPIN3, MACF1,
ALDH2, PPA2, XPO7, SERPINH1, HNRNPDL, PFKL, TARBP2, RPS21, COPG1, EIF3E, GLRX3, HBE1, SSRP1, RAB15, PSPC1, SLC25A10, ZMPSTE24, NEXN, M6PR, RPL18A, CLIC1, ATP1A4, KCTD3, RPL8, MCC,
TUBB4B, DHX9, PIP4K2B, NOP58, DPY30, LEO1, PSMD11, ATR, FAU, SRSF9, PSMD3, H2AB1, BSN, DDX42, SH3BP1, IPO8, MBNL1, LASP1, CAPRIN1, RPS9, MRPL43, VPS28, TRPV4, MCM7, RAB5C,
HMMR, UCK2, PPM1A, TAF1, GEMIN6, CALR, PCMT1, HACD3, EPPK1, UBC, USP24, ALDH9A1, SNRPA, GSN, SMARCA2, PCBP2, YBX1, SPIN1, DNAJC9, DKC1, PDCD6, UPF1, USP39, RNPEP, AP2A2,
VAV2, P4HB, KRT7, HNRNPAB, ARF6, MRPS16, FAM199X, TRAF4, RPL18, CBR1, PSMB2, AGO2, TMED10, TUBAL3, MAP3K14, KRT6C, YWHAG, ESYT1, PRPH, PHYHIP, HNRNPH1, MCM6, ATP1A2, PSMA5, GRB2,
RAP2B, CCT2, EPB41L1, CPNE1, SMARCC1, DLAT, DSC2, PAN2, H2AC4, MCM3, CDIPT, SEC13, RO60, SETD1A, BTRC, TRIB3, CKAP5, DHCR7, EIF3I, VANGL1, NUMA1, NQO1, PHF5A, RPS4X, NAPA,
LDHA, YTHDF2, CTSD, RBM12, NDUFA2, ACP1, TOMM34, PKM, SEC22B, MAPKAP1, NAA15, RPL35A, NSMAF, STK3, RPS6KA3, SPINDOC, PCM1, H2AZ2, HSPA9, DYNC1H1, AP2S1, HBG2, TRA2A, DNAJA1, PDCD5,
TXN, TFAM, EIF3H, RPS16, TIA1, PHF14, NUCLEOLIN, SRSF3, GNB1L, ARPC1A, TUBB4A, LRP4, MYO1A, LMAN2, RUVBL2, NECAP2, RPS7, AGPAT5, DYNLL1, RPS10P5, TTC9C, RPS10, INA, CCT4, LGALS7B,
CUL4A, PSMA1, EFTUD2, EIF3D, IARS1, MYL6, CLK1, SF3A1, PNP, DEK, SEC61B, NAT10, AHCY, CAPZB, H1-5, GP1BB, OGDHL, ATG3, PABPC1, SNRPB, YWHAB, CDYL2, CKAP4, TUBA4A, CORO1C,
GSTM3, HSP90B1, ACTR2, TALDO1, KRT19, NEDD4, SLC25A6, PRKACB, NIPSNAP1, STON2, NOMO1, RANBP9, CSNK1A1L, FKBP4, TAOK2, FUBP1, SCCPDH, FTSJ3, ROCK1, MRPS34, AMPD1, ATP2B2, PLAA, BACH2, HOXC4,
ITGA5, PRPF19, IGHG1, DOK1, GPC6, TAF2, SRPRA, SNRPE, CLTCL1, ESD, KANK1, LMNB1, RPS27, JAK1, RPL22, FAR1, CNGA3, NUDCD2, MYBBP1A, HSP90AB4P, NIBAN1, ZC3H18, GRK3, FKBP8, CSTF3,
NCAPG, NTPCR, SYNE1, CNBP, HSPA8, MRPS5, SF3B1, PLOD3, RPS15, CTPS1, CYP4Z2P, VCP, CSN2, COPS4, PAFAH1B2, DNM1L, TK1, CCT7, H4C6, CSNK1D, RBMX, HNRNPA2B1, ALYREF, RBMXL2, SYNPO,
SAMHD1, SF1, SUPT5H, EIF2S1, AP3B1, GNAO1, HNRNPUL1, SEC24A, CFL1, LMO7, IMPDH2, HERC5, OTULINL, UBR5, RPL10L, ATP5PO, SLC25A4, GEMIN4, KEAP1, SLC1A5, IPO9, HSPG2, GFPT1, KRT8, UBD,
EIF4E, CAT, EIF4A1, LBR, IST1, XRN2, IDH1, TCEA1, ATP6V1H, STK38L, HSPA7, YWHAE, RPS6, NDUFV2, SVIL, CTPS2, KRT10, DARS1, NAF1, S100A16, PPP1CB, ANKRD17, PRKCI, PI4KA, SRRT,
CBX1, NAPG, FSCN1, CFL2, SERBP1, VARS1, AIFM1, ACTG1, S100A7, ERLIN1, SMARCA4, NUDC, S100A11, ARF4, POLR1B, SEC24C, ZW10, MIF, PRDX6, DYNC1I2, HSP90AB1, SEC23B, NEK9, SRGAP2, KRT24,
SEPTIN7, PTPN11, ACTR3, MAP4, RPS14, ALDH1L2, RANGAP1, HP1BP3, NRDC, GANAB, HRNR, MOB1A, NCKAP1L, DGKE, ZNF326, TYK2, PLIN3, HNRNPC, DICER1, PTCH2, SFXN3, VASP, PFN1, NACA, UBA52,
H3-3A, STRAP, CBX3, XRCC4, LGALS1, ATXN10, DLD, MYH14, SAR1B, RPSA, CPA1, SLU7, ILF3, SEPTIN9, DPYSL2, DNM3, PRMT1, EIF3C, ST13, UBB, LYPLA2, PRKACA, PSMD6, TUBB1, GALE,
GART, NKTR, CELF2, GNAL, ARHGEF2, CALM1, RASAL2, STAT5B, TMEM160, MYH9, EIF5, RPL38, FLNB, EBNA1BP2, AP2B1, LGMN, VPS13B, PIK3C2A, PDIA3, SEC23A, STX4, MAPRE1, RPL11, DHX30, DAZAP1,
DNAJB1, SIPA1, PRDX3, TOP2A, SMCHD1, FAM91A1, PRKCB, SHC1, ETF1, ANXA6, DCD, TYMS, IGHG2, ANKHD1, PFKFB3, RECQL5, H2AC19, PIK3R2, VPS26A, RPL23, LSM2, TPR, PPP2CA, RPL10A, RALY,
RPA1, UBL4A, RPS6KA1, SCFD2, RIF1, RSU1, TUBA3C, GTF2H1, GNL3, EEF1A2, SRSF10, PPP2R2A, TFG, DDX21, ATP5F1A, SLC25A3, U2SURP, CDK4, SNRPD2, MRPS27, PRPF39, ATP5MG, ACAT1, MYOCD, STAT3,
EIF3K, ENY2, RTCB, UNC45A, MYO18A, ITGAV, LONP1, MTOR, EEF2, RPS8, MAGOH, AFG3L2, WDR45B, MPRIP, HSPA5, CCT8, KANK2, PABPC3, ENO2, MTA2, ANXA4, SERPINB2, EGFR, SIRT7, SDHB,
CLNS1A, LUC7L2, PLS3, COPRS, LRP1B, RARA, DCAF1, ATP1A1, STIP1, H2BC17, CSNK1A1, BOLA2, LYPLA1, DNMT3A, ARRB1, ABLIM3, FAM110C, RPL24, HSD17B4, SSB, BROX, LIMA1, NPM1, UGDH, HMGB2,
EIF2B2, KLHDC3, TIAL1, NUP188, KRT2, HBZ, HECW2, CHAF1A, PSMD7, SLC25A12, RPL26, CUL4B, TKT, PHGDH, CALD1, SRI, SLC7A5, CTSH, SART3, RPS24, INPPL1, POLR2A, VDAC2, TBC1D15, SUPT16H,
TERF1, APEH, H2BC12L, TGM2, VPS35, HEATR3, ELMO2, CTNND1, LRBA, DHX16, AHNAK, H2AZ1, IQGAP1, RFC4, PMVK, FAM76B, PPT1, HTATSF1, POLD1, G3BP1, ALB, GMFB, MRPS15, CDK1, AIMP1,
C1QBP, RPS3, COMT, PSMD14, POLR2D, FLG2, RPL21, NXF1, XPO5, CPSF7, SCML1, CLTC, EIF4B, NUP155, KPNA2, BAG2, HDAC1, CTDP1, TCF3, CLIC5, PSMD9, SNX24, ARHGAP4, ALDH3A2, ANP32B,
MAP3K7, DHX15, SARS1, ARAP1, PDE4D, PRPS2, LUZP1, PKP1, RPL31, CSDE1, UACA, VTN, EIF4H, FLNC, SEC24B, NAA38, CYFIP2, EEF1B2, RACGAP1, WDR5, RAP1B, PHB2, ARHGEF1, RPS13, SNRPN,
EZR, EEF1D, UBE2N, JAK2, EIF4G3, PDCD10, HADHB, PICALM, PDLIM5, PDCD6IP, ITGB1, CHMP2A, EMG1, RAB11B, MYO3B, KRT13, CALU, TBC1D2B, RPLP0, RTRAF, AP1B1, ALAD, NCSTN, SF3B2, CANX,
AP2A1, SRRM1, MRPL13, AGFG1, WDR1, RPS11, KDM1A, CLTA, DIAPH1, NELFA, KIF26A, NCOA7, NHP2, RELA, PRKDC, H2BC13, ADAMTSL4, DHCR24, PIP4K2C, PUM1, MCM5, G3BP2, ATAD3B, AGL, MTREX,
FLOT1, PPP2R2B, TUFM, CARM1, ASNS, TUBB, RPS25, PSMD13, SMURF1, MYOG, GSTK1, SACK1D, DDX18, SNAP23, PABPN1, KPNB1, HPRT1, SLC2A1, PSMC6, CUL5, RBM10, PPP1CA, CWC27, KARS1, EIF5B,
ANXA1, PRKAG1, CSTB, FLNA, NCBP1, COPS7A, DNAJC10, MAX, PSMA3, PRDX2, VAMP8, MEMO1, PPIA, YARS1, H3C2, KRT76, SRPK2, ITGB2, NUP93, FLII, XPO1, TPP1, RBFA, HDAC5, SNRNP200,
LSM12, CLTB, AP3M1

Gene list: PRMT5
protein arginine methyltransferase 5.  (NCBI Entrez Gene Database, 10419)
Link: http://www.ncbi.nlm.nih.gov/gene/10419
